Organism: Homo sapiens
Source: Alliance of Genome Resources disease annotations
Evidence codes: IAGP association of genotype and phenotype

Associated genes (1):
- PIGW (phosphatidylinositol glycan anchor biosynthesis class W): implicated, IAGP

Disease: hyperphosphatasia with impaired intellectual development syndrome 5
A hyperphosphatasia with impaired intellectual development syndrome that has material basis in homozygous or compound heterozygous mutation in the PIGW gene on chromosome 17q12.
Identifier: DOID:0070432
Synonyms: glycosylphosphatidylinositol biosynthesis defect 11; GPIBD11; HPMRS5; HYPERPHOSPHATASIA WITH INTELLECTUAL DISABILITY SYNDROME 5; Hyperphosphatasia with Mental Retardation Syndrome 5; PIGW-RELATED CONDITION
Parent terms: is a hyperphosphatasia with impaired intellectual development syndrome; is a Glycosylphosphatidylinositol Deficiency
